Organism: Rattus norvegicus
Source: Gene Ontology annotations
Aspect: biological process
Evidence codes: IEA electronic annotation; ISO sequence orthology; ISS sequence or structural similarity

Genes annotated directly (3):
- Tspan15 (tetraspanin 15): involved in, ISO
- Tspan17 (tetraspanin 17): involved in, ISO
- Tspan5 (tetraspanin 5): involved in, ISS; IEA; ISO

Further genes annotated to more specific terms (22):
Adam8 Adam9 Adra2a Apoe App Ifng Il10 Il1b Lrig2 Nrdc Pacsin3 Ptpn3 Rgma Sh3d19 Snx33 Snx9 Timp1 Timp2 Timp3 Timp4 Tnf Tnfrsf1b

GO term: regulation of membrane protein ectodomain proteolysis
Any process that modulates the frequency, rate or extent of the proteolytic cleavage of transmembrane proteins and release of their ectodomain (extracellular domain).
Identifier: GO:0051043
Parent terms: is a regulation of proteolysis; is a regulation of protein catabolic process
Regulates: regulates membrane protein ectodomain proteolysis
Child terms with annotated genes: positive regulation of membrane protein ectodomain proteolysis (15); negative regulation of membrane protein ectodomain proteolysis (7)
